Organism: Bos taurus
Source: Gene Ontology annotations
Aspect: cellular component
Evidence codes: IEA electronic annotation

Genes annotated directly (1):
- TNR: part of, IEA

GO term: tenascin complex
A homotrimeric or homohexameric extracellular matrix complex involved in cell adhesion and cell migration. In mammals, four complexes exist: Tenascin-C, Tenascin-N (also known as Tenascin-W), Tenascin-X and Tenascin-R.
Identifier: GO:0090733
Parent terms: is a protein complex involved in cell-matrix adhesion; is a extracellular protein-containing complex; part of non-collagenous component of interstitial matrix
